# GO0042100 b cell proliferation

Organism: Homo sapiens
Source: miEAA, miRWalk GO mature

microRNAs (63):
- hsa-let-7a-5p
- hsa-let-7b-5p
- hsa-let-7c-5p
- hsa-miR-1-3p
- hsa-miR-103a-3p
- hsa-miR-106a-5p
- hsa-miR-125b-5p
- hsa-miR-136-5p
- hsa-miR-143-3p
- hsa-miR-145-5p
- hsa-miR-146a-5p
- hsa-miR-148a-3p
- hsa-miR-153-3p
- hsa-miR-15a-5p
- hsa-miR-15b-5p
- hsa-miR-16-5p
- hsa-miR-17-5p
- hsa-miR-181a-5p
- hsa-miR-181b-5p
- hsa-miR-181c-5p
- hsa-miR-181d-5p
- hsa-miR-182-5p
- hsa-miR-192-5p
- hsa-miR-193b-3p
- hsa-miR-195-5p
- hsa-miR-196b-5p
- hsa-miR-197-3p
- hsa-miR-200b-3p
- hsa-miR-200c-3p
- hsa-miR-204-5p
- hsa-miR-20a-5p
- hsa-miR-21-5p
- hsa-miR-214-3p
- hsa-miR-215-5p
- hsa-miR-223-3p
- hsa-miR-224-5p
- hsa-miR-24-2-5p
- hsa-miR-26a-5p
- hsa-miR-26b-5p
- hsa-miR-296-5p
- hsa-miR-29a-3p
- hsa-miR-29b-3p
- hsa-miR-29c-3p
- hsa-miR-324-5p
- hsa-miR-331-3p
- hsa-miR-335-5p
- hsa-miR-34a-5p
- hsa-miR-34b-3p
- hsa-miR-34b-5p
- hsa-miR-34c-5p
- hsa-miR-365a-3p
- hsa-miR-375-3p
- hsa-miR-429
- hsa-miR-449a
- hsa-miR-451a
- hsa-miR-484
- hsa-miR-486-5p
- hsa-miR-615-3p
- hsa-miR-630
- hsa-miR-7-5p
- hsa-miR-744-5p
- hsa-miR-92a-3p
- hsa-miR-96-5p
